microRNA set: Fam184a
Species: Mus musculus
Database: miEAA, miRTarBase mature

microRNAs (1):
- mmu-miR-301b-3p
